# IRX3 (iroquois homeobox 3)

Organism: Homo sapiens
Source: ChEA3 tissue library, lymphatic
Content: genes co-expressed with the factor in samples of this tissue

Co-expressed genes (300):
NAT2, INHA, RP11-704M14.2, SLC26A9, MAFK, ITPKA, FOXQ1, TNFRSF12A, MYRF, ANGPTL4, CLDN9, ARL14, PIERCE1, CALML6, AC112229.1, HSF4, LRRC26, UCN, NOL3, CDH17, FBXL21P, GARIN1A, FST, CREB3L1, ANO8,
DIP2C-AS1, IGFALS, ZNF703, RP11-290P14.2, ANKRD24, MTND4P20, IER5L, GRB14, KNDC1, MATN4, NME4, RASD1, DECR2, EPS8L3, GHRHR, RP11-5A19.5, TGFBR3L, TCN1, HHATL, ASPHD1, SLC6A3, PCDHGC3, CRACR2B, SDCBP2, TMEM184A,
SLC7A2, DRC4, PRSS50, CYP2C9, PAEP, CCNO, GPT2, RP11-70K10.2, BDKRB1, PIGQ, TPSP2, SOX21, SLC12A7, KCNJ16, ACSS3, AC007881.4, MICALL2, DOK4, NRBP2, TMEM151A, DNAAF1, GNPTG, SNORC, FAM20C, ELFN1,
FTH1P19, SHC2, DEFB1, PRKACA, WFIKKN1, RAB40C, MATCAP1, CEBPB, SHROOM1, DRC8, BSG, CFAP144P1, IDUA, F10, CYP2AB1P, HHIPL2, AKR7L, ENTPD8, NOXA1, SCX, RHBDF1, OAT, CDA, OPN3, ZNF579,
ANKRD53, EME2, SLC25A18, CTD-3030D20.1, ADAMTS10, ATP1B1, KIFC3, SNAP25, MSRB1, HSD17B2, UGT1A10, CHPF, CRYBB2, HSD17B3, SPIRE2, DPM3, ECI1, DNER, CTB-96E2.2, ARSL, FAM234A, SEZ6L2, CYP2C8, POU5F1, ADSS1,
MROH6, NGEF, C10orf90, ONECUT3, QTRT1, VPS9D1, CA5A, RTL8A, RTL8C, IL17RC, ELOVL3, DACT2, PRR22, AC145212.1, UBALD1, RP11-1223D19.6, RP11-400G3.5, CTD-2108O9.4, MOCOS, DVL1, TM4SF4, IFT43, CBARP, CA9, CHRD,
KYAT1, PHLDA2, GRAMD4, PRLH, ERLN, TSNAXIP1, H6PD, GCKR, CYTH2, SALL1, SLC16A14, KRT7, MT1P1, FASN, IL36R, MUC13, LAD1, TFF1, SPX, C1orf53, NPAS2, INSL4, MUC5AC, FOXE3, GREM2,
RP11-456N14.6, SLC17A9, ABHD8, ENTPD2, OR10J6P, MMP15, ADAMTS13, ABCC6P1, RP11-321C24.4, METRN, AC018641.7, AKR1C2, MT2A, TMEM150A, NECAB3, VXN, GPC1, AC013268.3, NAGS, SDS, TMEM198, ABCC6, RP5-966M1.6, SLC25A23, CPS1,
GS1-21A4.2, ABCC2, RNF151, OBSL1, DIO2, ATP5F1D, PRDX6, TPSG1, MOGAT1, ATOH7, NKX2-8, MCRIP2, CHST8, NPY6RP, RIDA, CAMSAP3, ICAM5, HPN, SMUG1P1, CEP170B, CATSPERB, CYP4F12, LYPD1, S100P, SLC67A1-AS,
AKR7A3, GPR153, CACNA1H, SOHLH2, KAAG1, AC145212.2, ANTKMT, OR7E102P, ENOSF1, ZDHHC11, LPIN3, QPRT, CYP2C18, RHBDL1, GPR39, KIFC2, ABCC3, ACTMAP, STX10, NPIPA7, RAB17, RP3-431P23.2, PHLDA3, ZNF598, PCSK4,
APOE, ENTPD6, AC018638.1, RP11-278L15.6, MGST1, MTND4P19, PDE1C, PAM16, MTMR9LP, SLC25A1, KRTCAP2, SREBF1, ASL, SACK1H, AC009133.22, AGT, THY1, RP11-758I14.3, SYPL2, NLGN2, ABCC6P2, NNMT, AASS, PRRT1, MST1,
POR, COL4A5, C1orf122, MOCS2, TMEM161A, SLC45A2, TEKT4P2, PCDHGC5, DCDC2, MT1X, BMP1, ZNF768, FNDC4, SHC1, DAPK3, TACC2, MLPH, ANKRD13C-DT, NR2F6, SLC13A5, SPR, NFIC, ANKS3, RP11-404P21.9, ADAMTSL5
